microRNA set: platelet dense tubular network (GO:0031094)
Species: Homo sapiens
Database: miEAA, GO Annotations indirect mature

microRNAs (62):
- hsa-let-7a-5p
- hsa-miR-106a-5p
- hsa-miR-106b-5p
- hsa-miR-1193
- hsa-miR-128-3p
- hsa-miR-150-5p
- hsa-miR-15a-5p
- hsa-miR-15b-5p
- hsa-miR-16-5p
- hsa-miR-17-5p
- hsa-miR-186-3p
- hsa-miR-195-5p
- hsa-miR-1976
- hsa-miR-19a-3p
- hsa-miR-19b-3p
- hsa-miR-204-5p
- hsa-miR-20a-5p
- hsa-miR-20b-5p
- hsa-miR-211-5p
- hsa-miR-25-3p
- hsa-miR-3153
- hsa-miR-3163
- hsa-miR-32-5p
- hsa-miR-335-5p
- hsa-miR-33b-3p
- hsa-miR-340-5p
- hsa-miR-34b-3p
- hsa-miR-34c-5p
- hsa-miR-3609
- hsa-miR-363-3p
- hsa-miR-3659
- hsa-miR-367-3p
- hsa-miR-378a-5p
- hsa-miR-424-5p
- hsa-miR-4328
- hsa-miR-4466
- hsa-miR-448
- hsa-miR-449a
- hsa-miR-4706
- hsa-miR-4749-5p
- hsa-miR-4796-3p
- hsa-miR-4803
- hsa-miR-494-3p
- hsa-miR-515-3p
- hsa-miR-519d-3p
- hsa-miR-519e-3p
- hsa-miR-526b-3p
- hsa-miR-548ah-5p
- hsa-miR-640
- hsa-miR-6733-5p
- hsa-miR-6739-5p
- hsa-miR-675-5p
- hsa-miR-6778-3p
- hsa-miR-6790-3p
- hsa-miR-6821-3p
- hsa-miR-6843-3p
- hsa-miR-6848-3p
- hsa-miR-744-5p
- hsa-miR-877-3p
- hsa-miR-92a-3p
- hsa-miR-92b-3p
- hsa-miR-93-5p
